# cytosine

Organism: Homo sapiens
Source: Harmonizome dataset GeneRIF Biological Term Annotations
Set type: biological term
Association: gene-biological term associations from literature-supported statements describing functions of genes
Measurement: association by literature curation

An aminopyrimidine that is pyrimidin-2-one having the amino group located at position 4. (Chemical Entities of Biological Interest Ontology, CHEBI_16040)

Genes (58):
FERMT1 LDLRAP1 PDYN PLA2G4C MTHFR RPS3 HTR2A PREP AICDA NEIL2 EGLN3 MLC1 MIR153-1 APOBEC3B BCL2 MIR153-2 RB1 MTMR2 CXXC1 TGIF1 GSDME GJA3 UNG TRDMT1 HTR1A
SERPINB5 GAPDH APOA1 FGF2 CREM MAPT DNMT1 CYP27B1 CPT2 SMUG1 ESR2 CDA XIST SCNN1B DSC3 NKX2-1 FOXL2 ATF1 DRD4 CREBBP MGMT APEX1 OGG1 APOBEC3G ABCC11
RAG1 HOTAIR TP53 HEXA IDS HNRNPK MUC2 MYO15A
